Organism: Saccharomyces cerevisiae
Source: YeastEnrichr library GO Biological Process 2018
Set type: genes annotated to a Gene Ontology biological process

Genes (68):
- STE20 (mitogen-activated protein kinase kinase kinase kinase STE20)
- KIN82 (putative serine/threonine protein kinase KIN82)
- PSR1 (phosphatase)
- PKC1 (protein kinase C)
- FPK1 (serine/threonine protein kinase FPK1)
- SPS1 (putative serine/threonine protein kinase SPS1)
- PHO8 (alkaline phosphatase PHO8)
- CMK1 (calmodulin-dependent protein kinase CMK1)
- PSR2 (putative phosphatase)
- MOB1 (Mob1p)
- PHO13 (4-nitrophenylphosphatase)
- LTP1 (tyrosine protein phosphatase LTP1)
- PSA1 (mannose-1-phosphate guanylyltransferase)
- TOR2 (phosphatidylinositol kinase-related protein kinase TOR2)
- NPR1 (serine/threonine protein kinase NPR1)
- YCK3 (casein kinase YCK3)
- SAT4 (serine/threonine protein kinase SAT4)
- MKK1 (mitogen-activated protein kinase kinase MKK1)
- RER2 (ditrans,polycis-polyprenyl diphosphate synthase)
- GCN2 (serine/threonine-protein kinase GCN2)
- RCK1 (putative serine/threonine protein kinase RCK1)
- KIN1 (serine/threonine protein kinase KIN1)
- PTC4 (type 2C protein phosphatase PTC4)
- MNN11 (alpha-1,6-mannosyltransferase)
- KCC4 (serine/threonine protein kinase)
- DBF2 (serine/threonine-protein kinase DBF2)
- IRE1 (bifunctional endoribonuclease/protein kinase IRE1)
- CTK2 (Ctk2p)
- CTK1 (cyclin-dependent serine/threonine protein kinase CTK1)
- PTC3 (type 2C protein phosphatase PTC3)
- GDA1 (guanosine diphosphatase)
- KIN3 (serine/threonine protein kinase KIN3)
- CTK3 (Ctk3p)
- MPS1 (serine/threonine/tyrosine protein kinase MPS1)
- MCK1 (serine/threonine/tyrosine protein kinase MCK1)
- RAD53 (serine/threonine/tyrosine protein kinase RAD53)
- RCK2 (serine/threonine protein kinase RCK2)
- CMK2 (calmodulin-dependent protein kinase CMK2)
- TRX2 (thioredoxin TRX2)
- SKM1 (putative serine/threonine protein kinase SKM1)
- SVP26 (Svp26p)
- PTC7 (type 2C protein phosphatase PTC7)
- HRK1 (putative serine/threonine protein kinase HRK1)
- KIN4 (putative serine/threonine protein kinase KIN4)
- GLR1 (glutathione-disulfide reductase GLR1)
- PRR2 (serine/threonine protein kinase PRR2)
- YSY6 (Ysy6p)
- BCK1 (mitogen-activated protein kinase kinase kinase BCK1)
- YCK1 (serine/threonine protein kinase YCK1)
- PTC6 (type 2C protein phosphatase PTC6)
- KKQ8 (putative serine/threonine protein kinase KKQ8)
- KIN2 (serine/threonine protein kinase KIN2)
- RAD23 (Rad23p)
- SIT4 (type 2A-related serine/threonine-protein phosphatase SIT4)
- YCK2 (serine/threonine protein kinase YCK2)
- KSS1 (mitogen-activated serine/threonine-protein kinase KSS1)
- MKK2 (putative mitogen-activated protein kinase kinase MKK2)
- PTC2 (type 2C protein phosphatase PTC2)
- ERD1 (Erd1p)
- PTC5 (type 2C protein phosphatase PTC5)
- CDC55 (protein phosphatase 2A regulatory subunit CDC55)
- TRX1 (thioredoxin TRX1)
- PTC1 (type 2C protein phosphatase PTC1)
- SLI15 (Sli15p)
- NEM1 (Nem1-Spo7 phosphatase catalytic subunit NEM1)
- PRR1 (serine/threonine protein kinase PRR1)
- SSK2 (mitogen-activated protein kinase kinase kinase SSK2)
- KIN28 (TFIIH complex serine/threonine-protein kinase subunit KIN28)

Gene list: FUS3
